Relations of Homo sapiens SPTBN2 in curated interaction databases, through Pathway Commons

SPTBN2 interacts with ABRA (BioGRID) [PMID 33961781]; ACTA1 (HPRD) [PMID 11461920]; ACTB (BioGRID) [PMID 11357136, 11461920]; ACTR1A (BioGRID/HPRD) [PMID 11357136, 11461920]; ADRB2 (IntAct/BioGRID) [PMID 28298427]; ANK3 (BioGRID) [PMID 34079125]; ANLN (BioGRID) [PMID 31586073]; APC (IntAct/BioGRID) [PMID 20936779]; APEX1 (BioGRID) [PMID 28986522]; ARF6 (BioGRID) [PMID 34079125]; ASF1A (IntAct/BioGRID) [PMID 26496610]; ATAD2 (IntAct/BioGRID) [PMID 26496610]; B3GAT1 (BioGRID) [PMID 34079125]; BAP1 (BioGRID) [PMID 35446349]; BHLHE23 (BioGRID) [PMID 33961781]; BMI1 (IntAct) [PMID 34316702]; C11orf52 (BioGRID) [PMID 34079125]; C18orf21 (BioGRID) [PMID 33961781]; CALCOCO2 (BioGRID) [PMID 30309841]; CALD1 (BioGRID) [PMID 35271311]; CAPZA2 (IntAct/BioGRID) [PMID 26496610]; CAV1 (BioGRID) [PMID 34079125]; CCDC8 (BioGRID) [PMID 24711643]; CCR1 (BioGRID) [PMID 33961781]; CDC42 (BioGRID) [PMID 31871319].
SPTBN2 interacts with CDH1 (BioGRID) [PMID 25468996]; CDK5RAP2 (IntAct) [PMID 35709258]; CELSR3 (IntAct/HPRD) [PMID 12421765, 14681467]; CEP63 (IntAct) [PMID 35709258]; CFAP263 (BioGRID) [PMID 33961781]; CFTR (IntAct) [PMID 36012204]; CHEK2 (IntAct/BioGRID) [PMID 34591612]; CHMP4B (BioGRID) [PMID 31586073]; CHMP4C (BioGRID) [PMID 31586073]; CIT (BioGRID) [PMID 31586073]; CLDN4 (BioGRID) [PMID 36237976]; CLEC4D (BioGRID) [PMID 34709727]; CLEC4E (BioGRID) [PMID 34709727]; CORO1B (BioGRID) [PMID 26344197]; CTDSPL (IntAct/BioGRID) [PMID 27880917]; CTSB (BioGRID) [PMID 34709727]; CTSL (BioGRID) [PMID 34709727]; DAPK1 (IntAct/BioGRID) [PMID 32707033]; DCTN1 (HPRD) [PMID 11461920]; DDX3X (IntAct) [PMID 22810585]; DIRAS3 (BioGRID) [PMID 34079125]; DISC1 (IntAct) [PMID 31413325]; DNAJC5 (BioGRID) [PMID 33957083]; DPP4 (BioGRID) [PMID 34709727]; DYNLT1 (BioGRID) [PMID 28718761].
SPTBN2 interacts with ECT2 (BioGRID) [PMID 31586073]; ERGIC1 (BioGRID) [PMID 34079125]; ESR2 (IntAct) [PMID 21182203]; EXOC2 (BioGRID) [PMID 26344197]; FLNA (IntAct/BioGRID) [PMID 26496610]; FLOT1 (BioGRID) [PMID 34079125]; GJD3 (BioGRID) [PMID 34079125]; GLDC (BioGRID) [PMID 34244482]; HASPIN (IntAct/BioGRID) [PMID 32707033]; HDAC6 (BioGRID) [PMID 35676659]; HRAS (IntAct) [PMID 30194290]; IFITM1 (BioGRID) [PMID 34709727]; IFITM3 (BioGRID) [PMID 34709727]; IKBKG (BioGRID) [PMID 33961781]; ILF2 (BioGRID) [PMID 26344197]; IQGAP1 (IntAct/BioGRID) [PMID 26496610]; KCNK3 (IntAct) [PMID 36012204]; KDM5C (BioGRID) [PMID 22939629]; KGD4 (BioGRID) [PMID 33961781]; KIF14 (BioGRID) [PMID 31586073]; KIF20A (BioGRID) [PMID 31586073]; KIFAP3 (BioGRID) [PMID 33961781]; KRAS (IntAct/BioGRID) [PMID 30194290, 30639242, 34079125]; KRT17 (BioGRID) [PMID 29859926]; LAMP1 (BioGRID) [PMID 34079125].
SPTBN2 interacts with LAMP2 (BioGRID) [PMID 34079125]; LAMP3 (BioGRID) [PMID 34079125]; LAMTOR1 (BioGRID) [PMID 34079125]; LCK (BioGRID) [PMID 34079125]; LMAN1 (BioGRID) [PMID 34079125]; LYN (BioGRID) [PMID 34079125]; MAPT (IntAct/BioGRID) [PMID 35063084, 36634849]; MARCKS (BioGRID) [PMID 34079125]; MBNL1 (BioGRID) [PMID 33961781]; MINK1 (HPRD) [PMID 15032605]; MLH1 (IntAct/BioGRID) [PMID 26344197, 34591612]; MYH9 (IntAct/BioGRID) [PMID 26496610]; MYO18A (IntAct/BioGRID) [PMID 26496610]; MYO19 (IntAct/BioGRID) [PMID 26496610]; MYO1C (IntAct/BioGRID) [PMID 26496610]; NCAPD3 (BioGRID) [PMID 26344197]; NFE2L2 (IntAct) [PMID 34591642]; NOLC1 (BioGRID) [PMID 33961781]; NRAS (IntAct/BioGRID) [PMID 30194290, 30639242]; NUDCD2 (BioGRID) [PMID 32665550]; OBSL1 (BioGRID) [PMID 24711643, 31343991]; OCLN (BioGRID) [PMID 34079125]; PCNT (IntAct) [PMID 35914814]; PIK3CA (IntAct) [PMID 34591642]; PINK1 (BioGRID) [PMID 31300519].
SPTBN2 interacts with PPP1CB (IntAct/BioGRID) [PMID 26496610]; PRC1 (BioGRID) [PMID 31586073]; PRKN (BioGRID) [PMID 35256949]; PRMT1 (BioGRID) [PMID 34728620]; RAB2A (BioGRID) [PMID 34079125]; RAB35 (BioGRID) [PMID 34079125]; RAB5C (BioGRID) [PMID 34079125]; RAC1 (BioGRID) [PMID 31871319]; RAC3 (BioGRID) [PMID 31871319]; RAF1 (BioGRID) [PMID 36244648]; RHOA (BioGRID) [PMID 31871319]; RHOB (BioGRID) [PMID 31871319, 34079125]; RHOC (BioGRID) [PMID 31871319]; RHOD (BioGRID) [PMID 31871319]; RHOF (BioGRID) [PMID 31871319]; RHOG (BioGRID) [PMID 31871319]; RHOH (BioGRID) [PMID 31871319]; RHOJ (BioGRID) [PMID 31871319]; RHOQ (BioGRID) [PMID 31871319]; RHOU (BioGRID) [PMID 31871319]; RND1 (BioGRID) [PMID 31871319]; RND3 (BioGRID) [PMID 31871319]; RNF123 (BioGRID) [PMID 29676528]; SCARB2 (IntAct/BioGRID) [PMID 30833792]; SGTB (IntAct/BioGRID) [PMID 26496610].
SPTBN2 interacts with SIRT7 (BioGRID) [PMID 22586326]; SLC16A11 (IntAct) [PMID 28666119]; SMARCB1 (IntAct/BioGRID) [PMID 34591612]; SNRNP70 (BioGRID) [PMID 29802200]; SORT1 (IntAct/BioGRID) [PMID 26496610]; SOX2 (BioGRID) [PMID 34732716]; SPTA1 (HPRD) [PMID 10852813]; SPTAN1 (BioGRID) [PMID 17607528, 22939629]; SSUH2 (BioGRID) [PMID 33961781]; STXBP1 (IntAct) [PMID 31413325]; SYNPO (IntAct/BioGRID) [PMID 26496610]; TBCK (IntAct/BioGRID) [PMID 32707033]; TFCP2 (BioGRID) [PMID 31501420]; TFRC (BioGRID) [PMID 34709727]; TMPRSS2 (BioGRID) [PMID 34709727]; TOP3B (BioGRID) [PMID 34709727]; TRIM25 (BioGRID) [PMID 29117863]; TRIM67 (BioGRID) [PMID 36215168]; TUBA1A (IntAct) [PMID 27291054]; TUBB3 (IntAct) [PMID 27291054]; UBE2A (BioGRID) [PMID 28031328]; UNC13B (BioGRID/HPRD) [PMID 9704016]; USP14 (BioGRID) [PMID 30425250]; USP53 (BioGRID) [PMID 35654790]; VIRMA (BioGRID) [PMID 29507755].
SPTBN2 interacts with VMA21 (BioGRID) [PMID 26496610]; YAP1 (BioGRID) [PMID 31501420]; ZC3H18 (BioGRID) [PMID 29298432]; ZC3HC1 (BioGRID) [PMID 33961781]; ZFPL1 (BioGRID) [PMID 34079125].